Transcription factor: ZIC3 (Zic family zinc finger 3)
Species: Homo sapiens
Database: ChEA3 tissue library, lung
Content: genes co-expressed with the factor in samples of this tissue

Co-expressed genes (300):
UGT2A2, TMEM207, AKAIN1, GHRH, MAGEB1, CLVS2, NXPH1, RP11-618I10.1, KCNMB2, MAGEC1, KLHL1, RP11-718L23.1, VN1R11P, RETNLB, CTD-2134P3.2, SRSF1P1, LINGO2, RP11-655G22.2, TAGLN3, MAPK4, LGALS14, SLC35D3, AMBN, PEX5L, DLX1,
GSX2, SLC13A3, PRL, RP11-419C19.1, RP11-385J1.3, ATP6V0CP2, TGIF2LX, ADCY1, UGT2A1, DDC, AFM, NKAIN2, CLSTN2, ST8SIA5, RP11-306K13.1, ELAVL4, TRBV23OR9-2, KCNA1, RP11-22C8.1, PPP1R2P10, MAGEC2, PKIB, SYT4, IMPG1, VN1R12P,
PKD2L1, SV2B, KCNH5, SSX2, TRIM36, ASCL1, IGHVII-44-2, ST8SIA3, MAGEC3, EPHA7, INSM2, VENTXP5, NLGN1, CCKBR, EMX1, KCNH8, IGHVIV-44-1, BECN2, STMN2, RP11-408A13.2, DLX2, SYT1, DLX5, ST18, TMEM74,
CAMK2N2, SCGB1D2, C1QL3, CSMD3, RNF182, HEPACAM2, RP3-422G23.4, ADGRL3, OR56A5, GSK3B, CNTNAP4, SPANXN2, ZNF840P, POU3F2, RIT2, FRMPD4, FGF21, GPRC5B, SLCO5A1, INA, RP11-560I19.2, CCP110, TXLNB, SEH1L, RGS7,
PPFIA2, SCGN, TTBK1, MAP1B, STXBP5L, GLYATL3, SLC45A2, IGHV3-47, SCN2A, KCNH7, DCLK1, GRIA2, PIANP, RP1-215K18.4, INSM1, DTNA, HOXD11, DACH2, ILDR2, EPGN, PROSER1, VWA5B2, SERTM1, NFYAP1, RP11-430H12.2,
MTND2P18, CTA-326K9.1, MAGEA8, OR7E100P, LAPTM4BP2, AC083855.5, RPL34P29, CYP4F9P, MTCO3P27, ATP5MGP7, AC012671.2, RP11-113D6.3, TOMM22P1, DNAJC6, MC4R, PEBP1P1, CTB-70D19.1, RP11-669B18.1, USP13, RP11-319C21.1, SNAP25, RP11-593F5.1, CNTN5, LIG1, ATP1B3P1,
CH17-270A2.2, RP1-128O3.6, OR7E117P, RP11-366L18.1, HOXD13, RPS3AP2, MYO3A, OR55B1P, SH3GL2, STYK1, KIF5C, DCX, RP1-276J11.2, AC007389.2, PPAT, RPS20P1, PROX1, RP11-159H10.4, RET, ATAD2, OR5M2P, RP11-1O7.1, OR51F2, EIF4A1P3, ONECUT2,
RIPPLY2, CHN2, MADCAM1, ROBO1, RP3-399J4.2, GRAMD4P4, BHLHE22, RPL31P1, RPL5P26, PES1P1, RP11-927P21.7, VAMP1, DGKB, RP11-753E22.3, RP11-21G15.1, RP11-104C4.6, GRIP1, CDY22P, ADAM22, SNAI1P1, CA8, RPL7AP73, RPRM, OR52E7P, USP41P,
EGFEM1P, OR7E10P, RPL12P37, KHDRBS3, IGHVII-40-1, OR51K1P, C2orf78, MAP6D1, RPL12P19, RP11-272M24.2, RP11-440E5.1, RP11-463H24.1, FXR1, WNK3, FOXN4, HPRT1P1, RP11-55K22.2, KCNG3, ZIC2, RPL12P13, RP11-377K22.2, RPL31P7, SEPTIN3, GS1-165B14.2, RPS12P5,
RAB39A, PRELID3A, FTH1P14, RP3-403A15.5, OR52L1, HMSD, KANSL2, CSRNP3, AKT3, SULT4A1, TRAJ35, SUV39H2, RP11-810K23.6, RP11-293G6__B.8, RP11-439A17.5, CDH12P2, KCTD16, NELL1, SAXO5, RPSAP43, RP11-114H24.4, LONRF2, MSH2, RP11-131O15.2, TCERG1L,
H1-10, TRBV21OR9-2, PLD6, RMI2, SEZ6L, SOWAHA, SNX18P2, SYN2, AC013404.1, HBS1L, CBFA2T2, C16orf82, BRME1, VDAC1P13, SLC38A3, ANKRD63, ADD2, RP11-220I1.4, RRM2, IGHVII-46-1, CCNA1, FGF14, PPM1E, CBLN2, CRMP1,
ERICH5, TMEM178A, SCG3, KCNB2, CDCA3, RPL14P3, HNRNPCP10, NMS, RPL31P35, SRRM1P3, MAPT, SDR42E2, RP11-78F17.3, HNRNPA1P30, EEF1DP3, ARHGEF39, RP11-683L23.6, TOPBP1, CTNNBL1, CBX5, CHTF18, RP11-274M17.1, ZMAT4, AC007279.2, FAM133A
